hsa-miR-4746-5p
Homo sapiens, Harmonizome dataset TargetScan Predicted Nonconserved microRNA Targets

Link: http://www.targetscan.org/cgi-bin/targetscan/vert_70/targetscan.cgi?mirg=hsa-miR-4746-5p
Set type: microRNA
Association: target gene-microRNA associations predicted using nonconserved miRNA seed sequences
Measurement: association by computational motif search

Genes (69):
ELF4, KTI12, PRR18, SLC22A23, PLPP2, DENND5B, TMCO1, TMEM127, C20orf202, ZFYVE9, C20orf203, MAFF, APBA3, BRI3, SLC25A44, NACC2, NMNAT2, SLC4A2, SLC17A4, PTGDR2, MED10, FEV, ZBED3, CGREF1, DOHH,
CCDC42, B4GALNT1, ETV7, COL26A1, UBAC2, SLC30A3, ALPG, PAX5, ARHGAP39, C3orf70, ARFRP1, AGPAT4, RNF166, TMCC2, MPPED1, BDH1, VSTM2L, SIDT1, PLEKHG5, VSIG8, ARFGAP1, IER3, EXPH5, SPPL2B, OSM,
MAP3K7, ANK1, SGPP1, RIMS4, PANX2, STEAP2, MMP25, CDHR1, QPCT, GARS1, KCNK3, PI4KB, SLC25A18, PALM, LAMA4, NUTM2D, XKR4, MARVELD1, ZNF335
